purine ribonucleoside catabolic process
Mus musculus, Gene Ontology annotations

The chemical reactions and pathways resulting in the breakdown of any purine ribonucleoside, a nucleoside in which purine base is linked to a ribose (beta-D-ribofuranose) molecule.

Identifier: GO:0046130
Synonyms: purine ribonucleoside breakdown; purine ribonucleoside catabolism; purine ribonucleoside degradation
Parent terms: is a purine nucleoside catabolic process; is a ribonucleoside catabolic process; is a purine ribonucleoside metabolic process
Child terms with annotated genes: inosine catabolic process (6); adenosine catabolic process (7); guanosine-containing compound catabolic process (1)
Aspect: biological process
Evidence codes: IEA electronic annotation; ISO sequence orthology

Genes annotated directly (1):
- Enpp4 (ectonucleotide pyrophosphatase/phosphodiesterase 4): involved in, IEA; ISO

Further genes annotated to more specific terms (8):
Mapda, Pnp, Urah, Pnp2, Ada, Urad, Uox, Xdh
